# pattern of gene expression variant

Organism: Caenorhabditis elegans
Source: WormBase phenotype annotations
Further genes annotated only to more specific terms: 1971

Any variation in the cellular or subcellular distribution of a gene product compared to that observed in control animals.

Genes whose perturbation gives this phenotype (12):
- elt-3 (Transcription factor elt-3): (allele) WBPaper00032031
- egl-44 (TEA domain-containing protein;Transcription enhancer factor-like protein egl-44): (allele) WB:WBVar00089874
- bed-3 (Zinc finger BED domain-containing protein 3): (allele) WBPaper00035599
- pag-3 (Zinc finger protein GFI1 homolog pag-3): (allele) WB:WBVar00088519
- skn-1 (BZIP domain-containing protein;Protein skinhead-1): (allele) WBPaper00035964
- par-4 (Serine/threonine-protein kinase par-4): (allele) WBPaper00055640
- lin-44 (Abnormal cell lineage protein 44): (allele) WBPaper00004579
- met-1 (Histone-lysine N-methyltransferase): (allele) WBPaper00046612; (RNAi) WBPaper00046612
- lin-17 (Frizzled-4): (allele) WBPaper00004579
- tbx-35 (T-box transcription factor tbx-35): (allele) WBPaper00034727
- mep-1 (MOG interacting and ectopic P-granules protein 1): (RNAi) WBPaper00005605
- pry-1 (Axin-like protein pry-1): (allele) WB:WBVar00089203

Identifier: WBPhenotype:0000111
Parent terms: is a gene expression variant
Child terms with annotated genes: pattern of transgene expression variant (1978)
